formate metabolic process
Homo sapiens, Gene Ontology annotations

The chemical reactions and pathways involving formate, also known as methanoate, the anion HCOO- derived from methanoic (formic) acid.

Identifier: GO:0015942
Synonyms: formate metabolism
Parent terms: is a monocarboxylic acid metabolic process
Child terms with annotated genes: formate biosynthetic process (3)
Aspect: biological process
Evidence codes: IDA direct assay; IEA electronic annotation; NAS non-traceable author statement

Genes annotated directly (2):
- MTHFD1L (methylenetetrahydrofolate dehydrogenase (NADP+ dependent) 1 like): involved in, IDA PMID:16171773; IEA
- MTHFS (methenyltetrahydrofolate synthetase): involved in, NAS PMID:8522195

Further genes annotated to more specific terms (2):
MTHFD2, SHMT2
